Organism: Mus musculus
Source: MSigDB 2026.2.Mm, GO cellular component

Members (23):
- Atp2c1 (ATPase, Ca++-sequestering)
- Bok (BCL2-related ovarian killer)
- Gpr108 (G protein-coupled receptor 108)
- H2-D1 (histocompatibility 2, D region locus 1)
- H2-K1 (histocompatibility 2, K1, K region)
- H2-Q1 (histocompatibility 2, Q region locus 1)
- H2-Q10 (histocompatibility 2, Q region locus 10)
- H2-Q2 (histocompatibility 2, Q region locus 2)
- H2-Q4 (histocompatibility 2, Q region locus 4)
- H2-Q6 (histocompatibility 2, Q region locus 6)
- H2-Q7 (histocompatibility 2, Q region locus 7)
- H2-T23 (histocompatibility 2, T region locus 23)
- Phtf1 (putative homeodomain transcription factor 1)
- Plekha8 (pleckstrin homology domain containing A8)
- Pmel (premelanosome protein)
- Rab18 (RAB18, member RAS oncogene family)
- Rab30 (RAB30, member RAS oncogene family)
- Rab43 (RAB43, member RAS oncogene family)
- Rnf183 (ring finger protein 183)
- Tmem165 (transmembrane protein 165)
- Trappc3 (trafficking protein particle complex 3)
- Trappc3l (trafficking protein particle complex 3 like)
- Vps13b (vacuolar protein sorting 13B)

Gene set: GOCC_CIS_GOLGI_NETWORK_MEMBRANE
cis-Golgi network membrane
Exact source: GO:0033106
